# viral budding via host ESCRT complex

Organism: Rattus norvegicus
Source: Gene Ontology annotations
Aspect: biological process
Evidence codes: IEA electronic annotation; ISO sequence orthology

Viral budding which uses a host ESCRT protein complex, or complexes, to mediate the budding process.

Genes annotated directly (2):
- Vps37c (VPS37C subunit of ESCRT-I): involved in, IEA
- Vps37b (VPS37B subunit of ESCRT-I): involved in, IEA

Genes annotated directly: involved in, ISO (9):
Chmp4b Chmp1b Chmp2b Chmp4c Ube2m Chmp2a Vps4a Pdcd6ip Vps4b

Genes annotated directly: involved in, IEA; ISO (5):
- Chmp6 (charged multivesicular body protein 6)
- Chmp5 (charged multivesicular body protein 5)
- Chmp3 (charged multivesicular body protein 3)
- Chmp1a (charged multivesicular body protein 1A)
- Chmp7 (charged multivesicular body protein 7)

Shown not to apply (1):
- Mitd1 (microtubule interacting and trafficking domain containing 1): involved in, ISO

Identifier: GO:0039702
Parent terms: is a viral budding
